# phosphoprotein phosphatase activity (GO:0004721)

Organism: Caenorhabditis elegans
Source: WormEnrichr library Coexpression Predicted GO Molecular Function 2018
Set type: genes predicted for the term from their co-expression with genes already linked to it

Genes (78):
- aex-3 (MAP kinase-activating death domain protein)
- ags-3 (Activator of G protein signaling;TPR_REGION domain-containing protein;Tetratricopeptide repeat protein 28)
- alg-1 (Protein argonaute-1)
- alr-1 (Homeobox ARX homolog alr-1)
- asd-1 (RRM domain-containing protein)
- atf-6 (Transcription factor atf-6 homolog)
- atf-7 (Transcription factor atf-7)
- atg-18 (Autophagy-related protein 18)
- C17H11.6 (RBR-type E3 ubiquitin transferase)
- cam-1 (Tyrosine-protein kinase receptor cam-1)
- cbp-1 (Protein cbp-1)
- csk-1 (Serine-threonine/tyrosine-protein kinase catalytic domain-containing protein;Tyrosine-protein kinase csk-1)
- csnk-1 (Casein kinase I gamma)
- daf-19 (RFX-like transcription factor daf-19)
- daf-3 (Smad protein daf-3)
- dct-1 (NIP3 homolog)
- dpy-27 (Chromosome condensation protein dpy-27)
- drap-1 (Transcription factor CBF/NF-Y/archaeal histone domain-containing protein)
- dsh-1 (DiSHevelled related)
- eat-16 (RGS domain-containing protein;Regulator of G-protein signaling 7)
- ebax-1 (SWIM-type domain-containing protein)
- egl-27 (Egg-laying defective protein 27;GATA-type domain-containing protein)
- egl-30 (Guanine nucleotide-binding protein subunit alpha)
- epc-1 (Enhancer of polycomb-like protein)
- F10E7.9 (Amino acid permease/ SLC12A domain-containing protein)
- gap-2 (Ras GTPase-activating protein gap-2)
- goa-1 (Guanine nucleotide-binding protein G(o) subunit alpha)
- hda-4 (Histone deacetylase 4)
- hmg-1.2 (High mobility group protein 1.2)
- hsf-1 (Heat shock transcription factor hsf-1)
- inx-1 (Innexin)
- jmjd-2 (Lysine-specific demethylase 4)
- jmjd-3.1 (JmjC domain-containing protein;Lysine-specific demethylase jmjd-3.1)
- kin-19 (Casein kinase I isoform alpha)
- ksr-1 (Kinase suppressor of Ras A)
- ldb-1 (LIM domain-binding protein 1;LIM interaction domain-containing protein)
- let-526 (ARID domain-containing protein)
- let-92 (Serine/threonine-protein phosphatase 2A catalytic subunit)
- lgg-2 (Protein lgg;Protein lgg-2)
- lin-26 (Transcription factor lin-26)
- lit-1 (Serine/threonine kinase NLK)
- lst-2 (Lateral signaling target protein 2)
- lsy-22 (STI1 domain-containing protein)
- M03C11.1 (Protein kinase domain-containing protein)
- madd-2 (E3 ubiquitin-protein ligase TRIM9)
- magi-1 (Guanylate kinase;Membrane-associated guanylate kinase, WW and PDZ domain-containing protein 2;PDZ domain-containing protein)
- mapk-15 (Mitogen-activated protein kinase 15)
- mbk-2 (Dual specificity tyrosine-phosphorylation-regulated kinase mbk-2)
- mec-8 (RRM domain-containing protein)
- mig-10 (Abnormal cell migration protein 10)
- myrf-2 (Myelin regulatory factor homolog 2, N-terminal)
- nsy-1 (Mitogen-activated protein kinase kinase kinase nsy-1;mitogen-activated protein kinase kinase kinase)
- obr-3 (PH domain-containing protein)
- ogt-1 (UDP-N-acetylglucosamine--peptide N-acetylglucosaminyltransferase;protein O-GlcNAc transferase)
- pac-1 (GTPase-activating protein pac-1;PH domain-containing protein;Rho-GAP domain-containing protein)
- pkc-1 (Protein kinase C;Protein kinase C-like 1B)
- pkn-1 (protein kinase C)
- pmk-1 (Mitogen-activated protein kinase pmk-1)
- pmk-2 (Mitogen-activated protein kinase pmk-2;mitogen-activated protein kinase)
- ptp-3 (Tyrosine-protein phosphatase Lar-like;protein-tyrosine-phosphatase)
- rgs-1 (RGS domain-containing protein;Regulator of G-protein signaling rgs-1)
- sma-9 (Transcription factor sma-9)
- snx-27 (Sorting nexin-27)
- sor-1 (Sop-2-related protein 1)
- sup-26 (RRM domain-containing protein)
- syd-1 (Rho GTPase-activating protein syd-1)
- unc-103 (Cyclic nucleotide-binding domain-containing protein;Potassium voltage-gated channel unc-103)
- unc-108 (Ras-related protein Rab-2)
- unc-2 (Voltage-dependent calcium channel type A subunit alpha-1)
- unc-51 (Serine/threonine-protein kinase unc-51)
- unc-73 (CRAL-TRIO domain-containing protein;DH domain-containing protein;Rho guanine nucleotide exchange factor 26;Triple functional domain protein)
- unc-94 (Tropomodulin)
- vab-15 (Homeobox protein vab-15)
- wnk-1 (Serine/threonine-protein kinase WNK)
- Y52B11A.4 (GTP-binding protein GEM)
- zer-1 (Zyg eleven-related protein 1)
- zfh-2 (Zinc Finger and Homeobox;Zinc finger homeobox protein 4;Zinc finger protein)
- zfp-1 (Zinc finger protein zfp-1)
